molecular function inhibitor activity (GO:0140678)
Mus musculus, miEAA, GO Annotations indirect mature

microRNAs (103):
- mmu-miR-146b-5p
- mmu-miR-501-5p
- mmu-miR-3065-5p
- mmu-miR-335-3p
- mmu-miR-106a-5p
- mmu-miR-3064-5p
- mmu-miR-369-3p
- mmu-miR-451a
- mmu-miR-495-3p
- mmu-miR-93-5p
- mmu-miR-696
- mmu-miR-302d-3p
- mmu-miR-19b-3p
- mmu-miR-129-5p
- mmu-miR-199a-5p
- mmu-miR-192-5p
- mmu-miR-329-3p
- mmu-miR-1839-3p
- mmu-miR-10b-5p
- mmu-miR-214-3p
- mmu-miR-687
- mmu-miR-568
- mmu-miR-377-3p
- mmu-miR-486a-5p
- mmu-miR-195a-5p
- mmu-miR-155-5p
- mmu-miR-19a-3p
- mmu-miR-362-3p
- mmu-miR-200a-3p
- mmu-miR-294-3p
- mmu-miR-223-3p
- mmu-miR-130b-3p
- mmu-miR-138-5p
- mmu-miR-384-3p
- mmu-miR-17-5p
- mmu-miR-324-3p
- mmu-miR-3473c
- mmu-miR-344g-3p
- mmu-miR-152-3p
- mmu-miR-291a-3p
- mmu-miR-503-5p
- mmu-miR-365-3p
- mmu-miR-20a-5p
- mmu-miR-26a-5p
- mmu-miR-3473a
- mmu-miR-5101
- mmu-miR-9-5p
- mmu-miR-205-5p
- mmu-miR-222-3p
- mmu-miR-466f-5p
- mmu-miR-1a-3p
- mmu-miR-466q
- mmu-miR-7b-5p
- mmu-miR-144-3p
- mmu-miR-3079-3p
- mmu-miR-410-3p
- mmu-miR-466m-5p
- mmu-miR-466h-5p
- mmu-miR-494-3p
- mmu-miR-883a-5p
- mmu-miR-496a-3p
- mmu-miR-669b-5p
- mmu-miR-149-5p
- mmu-miR-221-3p
- mmu-miR-181a-5p
- mmu-miR-23a-5p
- mmu-miR-215-5p
- mmu-miR-669m-5p
- mmu-miR-297a-5p
- mmu-miR-466j
- mmu-miR-295-3p
- mmu-miR-22-3p
- mmu-miR-763
- mmu-miR-301b-3p
- mmu-miR-106b-5p
- mmu-miR-26b-5p
- mmu-miR-301a-3p
- mmu-miR-34a-5p
- mmu-miR-217-5p
- mmu-miR-291b-3p
- mmu-miR-204-5p
- mmu-miR-375-3p
- mmu-miR-1192
- mmu-miR-3085-3p
- mmu-miR-499-5p
- mmu-miR-21a-5p
- mmu-miR-758-3p
- mmu-miR-344d-3p
- mmu-miR-130a-3p
- mmu-miR-18a-5p
- mmu-miR-425-5p
- mmu-miR-5113
- mmu-miR-340-5p
- mmu-miR-344e-3p
- mmu-let-7b-5p
- mmu-miR-20b-5p
- mmu-miR-148a-3p
- mmu-miR-362-5p
- mmu-miR-374b-5p
- mmu-miR-216a-5p
- mmu-miR-29b-3p
- mmu-miR-34b-5p
- mmu-miR-721
